Gene set: PMC12229934-ab-24-0809-Supplementary-2.pdf-1-ZNF750_ZNF750
Species: Homo sapiens
Database: Harmonizome dataset Rummagene Transcription Factor Associations 2026
Study: PMC12229934
Set type: transcription factor
Association: gene-transcription factor associations from automated text-mining of biomedical literature
Measurement: association by text-mining

Genes (36):
RTN4RL1, KCNS3, LDAF1, MYADM, LDLR, SLC16A6, CFB, DNER, PRR32, COL11A2, KCNJ8, THBS1, GALNT15, ZBTB40, C1QA, ADGRF5, ACTC1, COL12A1, MGLL, PFKFB3, ISG15, HEG1, CLRN2, HLA-DQA2, CYBA,
IFI6, ABTB3, IFITM3, SPOCK2, NR4A3, PYROXD2, CHRND, FLT1, CRY2, LAMA3, MYOG
